# paracoccidioidomycosis

Organism: Homo sapiens
Source: Rat Genome Database disease ontology annotations
Evidence codes: IAGP association of genotype and phenotype; IEP expression pattern; ISO sequence orthology

A primary systemic mycosis that results in systemic fungal infection located in mucosa, located in lymph nodes, located in bone, located in skin or located in lungs, has material basis in Paracoccidioides brasiliensis.

Genes annotated directly (15):
- CD28 (CD28 molecule): ISO PMID:20713624
- CCR5 (C-C motif chemokine receptor 5): ISO PMID:18292527
- CFB (complement factor B): IEP PMID:7921333
- MMP2 (matrix metallopeptidase 2): ISO PMID:19765107
- TNF (tumor necrosis factor): susceptibility, IAGP PMID:17145373
- IL33R (interleukin 33 receptor): treatment, IEP PMID:28992214
- IL1B (interleukin 1 beta): treatment, IEP PMID:28992214
- HLA-DRB1 (major histocompatibility complex, class II, DR beta 1): severity, IAGP PMID:17325942
- IL32 (interleukin 32): IEP PMID:33771629
- MMP9 (matrix metallopeptidase 9): ISO PMID:19765107
- IL33 (interleukin 33): treatment, IEP PMID:28992214
- ICAM1 (intercellular adhesion molecule 1): ISO PMID:17003484
- IDO1 (indoleamine 2,3-dioxygenase 1): ISO PMID:27992577
- IL37 (interleukin 37): treatment, IEP PMID:28992214
- IL18 (interleukin 18): treatment, IEP PMID:28992214

Identifier: DOID:12662
Synonyms: mucocutaneous-lymphangitic paracoccidioidomycosis; paracoccidioidal mycosis; paracoccidioidomycoses; South American blastomycosis
Parent terms: is a cutaneous mycosis; is a primary systemic mycosis; is a bone disease; is a cellulitis; is a lung disease; is a lymph node disease
